Ovarian Failure, Premature
Homo sapiens, Enrichr library DisGeNET

Set type: genes associated with a disease
Resource: https://www.disgenet.org

Genes (172):
ADAMTS16, RET, NXF5, MMP2, DAZL, HELQ, RAN, ACE, FANCF, MIR146A, AGFG2, POMC, KITLG, SOHLH1, MMP9, ACVR2B, SALL4, SHBG, KDR, CD38, SHOX, DNAI1, PRLR, DCTN6, CYP2C19,
MT-CO1, LIN28A, MIR27A, PSMD9, MSH4, LARS2, GH1, PRL, ESR1, AR, KRAS, FIGLA, TMED7-TICAM2, FOXO4, H19, F9, MIR22, IL2, GAL, LARS1, TGIF2LX, POLG, MIR423, INHA, MTHFR,
FOXL2, CXCL12, DDX3X, LHB, PCDH11X, MIR139, FMR1-IT1, BRD2, MTRR, HSD17B4, ZNRD2, DACH2, HLA-DRB1, BRCA1, FANCA, BRSK1, NOG, SGO2, EIF4ENIF1, TAF4B, CYP17A1, MIR608, CYB5A, SETX, XPO5,
PCMT1, INHBB, LGALS1, BBS9, AFF2, AHR, DLX5, OSR2, TMED7, AGT, AMH, BDNF, KIT, XPNPEP2, IGF2R, BMP15, DNAH6, DMD, NANOS3, MSH5, ACTA1, CITED2, AIRE, HT, SPO11,
LHX8, LIF, EXO1, CYP2B6, GALT, TG, STS, BAX, AMHR2, ADAMTS19, PGRMC1, SERPINE1, PGR-AS1, DLX6, POF1B, DIAPH2, HNF1B, PMM2, GDF9, MIR135B, SYCE1, BEST1, ACACA, HTC2, RGPD2,
TGFBR3, AGTR2, NFE2L2, FSHB, NUDT11, BMPR2, PSMC3IP, DBH, FOXO3, FSHR, ID2, LAMC1, SKP2, PGBD3, WT1, IFI27, REN, NOS3, TSC1, NR5A1, FOXE1, TNF, PCSK1, DROSHA, NLRP5,
CYP7A1, TCFL5, TSHB, SOHLH2, EIF4E, ACSL6, TYMS, NUP107, STAG3, POU5F1, KHDRBS1, NOBOX, USP9X, FMR1, BCKDHB, DMC1, CYP19A1, TICAM2, GPR3, FOXO1, CDKN1B, AGTR1
